Dobsonia inermis: curated Gene Ontology annotations
Source: UniProt-GOA
Evidence codes: ISS sequence or structural similarity

mitochondrial inner membrane (cellular component, GO:0005743)
- MT-CYB (Cytochrome b): located in, ISS
